Organism: Xenopus tropicalis
Source: Alliance of Genome Resources disease annotations
Evidence codes: IEA electronic annotation

Associated genes (1):
- spry4 (sprouty RTK signaling antagonist 4): implicated via orthology, IEA based on SPRY4 (Hsa)

Disease: hypogonadotropic hypogonadism 17 with or without anosmia
A hypogonadotropic hypogonadism that has material basis in heterozygous mutation in the SPRY4 gene on chromosome 5q31, sometimes in association with mutations in other genes.
Identifier: DOID:0090079
Synonyms: HH17; SPRY4-related condition
Parent terms: is a autosomal dominant disease; is a hypogonadotropic hypogonadism; is a Olfaction Disorders
